Organism: Mus musculus
Source: RegNetwork

Targets (23):
Bcas2 Cdc40 Crnkl1 Ctnnbl1 Cwc15 Foxp3 Hspa8 Mki67 Plrg1 Ppp1r8 Ppp2cb Prpf19 Prpf8 Sf3a1 Sf3a3 Sf3b1 Sf3b2 Sf3b3 Snrpa1 Snrpd1 Snw1 Syf2 Xab2

Regulator: Cdc5l (cell division cycle 5-like)
